Ovarian_Appierto07_55genes
Homo sapiens, GeneSigDB

Table 2. List of downregulated genes by 4-HPR in A2780 cells a Previously reported genes modulated by RA

Tissue: Ovarian
Study organism: Human
Platform: Custom cDNA Array
Source paper: PMID 17213814, Table21

Genes (50):
ARFGEF2, ARMC9, ASNS, ATP5F1B, ATP5MF, ATP5PO, BANF1, C1orf198, CCNDBP1, COL3A1, CSTPP1, CYB5B, DHFR, EGFR, EIF3F, EPC1, FCGR1A, FLI1, FMNL1, H2AZ1, H4C15, HEATR4, IARS2, IFITM2, IFITM3,
LDHA, MBOAT7, MDH1, MDH2, MON1B, MTX2, NDUFA2, NDUFC1, PGK1, PPIH, PPP1CC, PREPL, PSAT1, PTCD3, PTMA, RSU1, SERPINB2, SET, SIGMAR1, SLC4A5, TMSB4X, TRIM28, UBALD2, UGGT2, UQCR10
